Set: 8305C
Species: Homo sapiens
Database: Harmonizome dataset DepMap CRISPR Gene Dependency
Description: cell line derived from Thyroid Gland Carcinoma Tumour (Cell Model Passports, SIDM00997)
Link: https://depmap.org/portal/cell_line/ACH-001306
Set type: cell line
Association: gene-cell line associations by sensitivity of cell line to gene knockdown
Measurement: relative cell proliferation

Genes (445):
IL1RAP, IL1R1, CDON, MYD88, CYP2A7, FRMPD2, LRTM1, RXFP3, VCAM1, ACTN1, C12orf43, ERICH6B, PRICKLE3, LRRC8E, BEST2, DLC1, HOXD1, ABCA10, TRAF6, PRIMA1, TMCO4, ASAP1, ETS1, PDCD2L, TNRC6B,
HAL, ZNF609, OR8J1, SLC39A11, IGIP, DRAM1, MAP2K1, ZC3H14, ZNF462, NOL4, SLC12A1, AMIGO3, CST6, EMILIN1, RGS5, ZNF787, PATL2, YTHDC2, ELK3, RASL11B, TBX3, PDGFA, ANKRD13A, TGOLN2, KLF9,
DMRTA1, NPTX2, POU4F1, PTPN4, IBTK, CEL, GPR65, SRSF4, ACTL10, CRAT, RHAG, UNC93A, C22orf42, LMOD2, DPY19L1, MARK3, BRAF, FAM222A, PNPLA6, ATP1B2, CA13, LDHAL6B, PRODH, CLEC4G, CALHM3,
NLGN1, PLA2G2E, ZNF34, ZBTB49, SCGB1D1, BCL6, SSTR5, PRMT3, CNEP1R1, TCEAL2, PIK3CD, GNA13, CBLN2, OR6C68, SLCO5A1, BIN1, ZZEF1, LMNB1, HS3ST4, ZNF451, BCL7C, SLMAP, IRAK1, TMEM151B, SLC66A3,
LOXL4, ZNF670, CPA5, NAA11, PRDX5, BCAR3, LPAR3, TIMP4, RNF133, CALR3, CLXN, SOD3, RNF31, SACS, RIC8A, AHNAK2, DCLK2, GPR78, IMPDH1, PRKAR2B, C6orf163, MAPK1, EMB, OR4B1, FAM234B,
SYT11, MAFF, OVGP1, IL1B, SEC14L5, ATP1A4, MAPK3, OSR2, PRSS37, DGCR2, ODF4, SORT1, ID4, TMEM71, LEMD3, PI16, MTMR3, RCVRN, MMUT, KAT2B, ZFP3, GIGYF1, G3BP1, CKLF, ZNF513,
ARRB1, NCOR2, FAM163B, TEAD2, FLI1, TAP2, NEK9, SMARCC1, MAGEB3, SLC30A4, PATJ, NPC2, ITGA5, GP6, FATE1, ROR1, NUAK1, ZNF395, NCF1, SPINDOC, ITGB1BP2, MTHFSD, CHRNA2, RAP1GDS1, EGLN1,
MLIP, GPSM1, PLS1, FNBP1L, MATN1, RPRML, TNFRSF6B, GAS2L3, LGALS16, CCDC6, CES4A, PPP2R5C, SAA4, ALOX12B, RAB27A, IP6K3, GNL1, CFAP300, CCDC146, NACC1, CACNG8, AIMP1, HIGD1B, HAPLN4, FCHSD1,
CDC42EP1, MOB3B, RGS16, DEFB113, AURKC, FAN1, DNAH1, RWDD2B, RALGDS, LYPLAL1, DPYS, FZD3, FAM135A, ADRA1D, TP53BP2, GPS2, OR5T2, UTF1, PIP4P1, SLC2A11, MYH3, GLP2R, LILRA2, CYP27A1, ANGPTL2,
JUN, EBF2, TOR1AIP1, TYW3, ZNF320, FBRSL1, ARHGEF15, OR7G1, COMT, HNRNPH2, NAAA, KLHL9, PPIAL4G, PCDHA2, CUL4B, SEC22A, DRC1, DMP1, THAP7, BATF, PREX2, NUPR2, PGAP4, S100A4, BBS2,
FBXO41, SNX24, WASHC2C, S100A5, TMPRSS2, DOCK7, QNG1, LYPLA2, MBNL1, ITPR1, ZNF488, REEP5, ARL5B, BCL9, GABARAP, CACFD1, LRRC10B, PKP1, TRIM3, APCDD1, FCRLB, SERPING1, GNG2, CLTCL1, SLC24A4,
SORCS3, TAS2R3, SETD3, RRAS2, TK2, GNB2, PXK, LRRFIP1, TLCD4, MAGEE1, LGALS2, C5orf52, TMEFF2, KRT34, CREB3L2, SLC26A3, SIKE1, ZFP91, CACNG6, TMUB2, TSPAN16, EIF4ENIF1, GALR1, CLEC2A, MCOLN2,
OR10V1, ZNF280A, MKI67, FCGR2A, EHD4, GARNL3, TRAPPC9, GPR132, B9D2, ONECUT2, ADAM30, SLC41A2, RAB3D, ACSL4, TACSTD2, CHRDL1, KIF4B, PRMT6, GPX1, ADGRF5, USP32, ASPM, RPL3L, ARHGAP5, GREB1,
SLC1A1, WNT2B, PRDM12, STX2, KRABD5, PARN, TRPV1, DNAAF4, PLBD1, PLEKHA5, BMAL1, PRMT8, ITGA8, ETFRF1, IKBIP, SNX32, PRTG, ZSCAN32, EPC2, FCSK, DENND1B, OR8B8, SERPINE1, CDC14B, C1QTNF9B,
NTN3, TRIM46, CST7, ZNG1A, LASP1, ZC3HAV1L, RAG1, CLOCK, EFNA1, DRG2, FMNL1, NFKBIL1, BICD1, SPTB, KLF7, LGALS7, PLA2G2A, PLPPR1, MPST, YPEL1, SNX15, TMEM260, SAMD5, KL, ZNF563,
MZT2A, CD36, RBM27, DIPK2B, SLC5A10, RBP4, CH25H, ARHGEF4, ZFP36L1, KLK8, GRID2IP, LRIG1, SYNCRIP, FA2H, ZNF362, GREM2, CREG1, FGD4, GPATCH2, TYROBP, ATOSA, GAGE12H, EHHADH, ASNSD1, RAPGEF2,
VWDE, CSNK2A1, CPA4, METTL2A, C16orf96, FAM178B, TNNT1, MTHFS, TTC28, CYB5R1, ZNF532, SLC30A7, LINGO1, NCK1, ENDOD1, PTCH1, ZNF45, LYSMD1, SREK1, ZNF816, CACNG2, SLC25A37, CHLSN, NUP42, NAPEPLD,
RBM12, CKB, PCDH11X, OR7C2, CRY1, CLDND1, SLC23A3, SVOPL, OR4N2, PRSS36, TMED5, SLC26A4, IQCF5, NHSL1, DENND2C, OR5M11, CIB3, HFM1, TMEM184A, EMX2
